Organism: Xenopus laevis
Source: Gene Ontology annotations
Aspect: molecular function
Evidence codes: IEA electronic annotation

Genes annotated directly (2):
- atp8b4.L (ATPase, class I, type 8B, member 4 L homeolog): enables, IEA
- atp10a.L (ATPase, class V, type 10A L homeolog): enables, IEA

Further genes annotated to more specific terms (4):
atp10b.L, atp8a1.L, atp8a1.S, atp8b4.S

GO term: flippase activity
Catalysis of the movement of lipids from the exoplasmic to the cytosolic leaflet of a membrane, using energy from the hydrolysis of ATP.
Identifier: GO:0140327
Synonyms: flippase activity (exoplasmic to cytosolic leaflet)
Parent terms: is a ATPase-coupled intramembrane lipid carrier activity
Child terms with annotated genes: aminophospholipid flippase activity (2); glycerophospholipid flippase activity (3); glycosylceramide flippase activity (1)
